Organism: Homo sapiens
Source: miEAA, miRTarBase mature

microRNAs (33):
- hsa-miR-1303
- hsa-miR-193b-5p
- hsa-miR-197-3p
- hsa-miR-215-3p
- hsa-miR-221-3p
- hsa-miR-222-3p
- hsa-miR-3120-5p
- hsa-miR-3149
- hsa-miR-3155a
- hsa-miR-3155b
- hsa-miR-3663-5p
- hsa-miR-378a-5p
- hsa-miR-411-5p
- hsa-miR-431-5p
- hsa-miR-4326
- hsa-miR-4652-3p
- hsa-miR-4716-5p
- hsa-miR-4743-3p
- hsa-miR-4778-5p
- hsa-miR-4781-3p
- hsa-miR-483-5p
- hsa-miR-484
- hsa-miR-5587-5p
- hsa-miR-6074
- hsa-miR-6131
- hsa-miR-645
- hsa-miR-6773-3p
- hsa-miR-6801-5p
- hsa-miR-6832-5p
- hsa-miR-6843-3p
- hsa-miR-6848-3p
- hsa-miR-6888-3p
- hsa-miR-874-5p

microRNA set: TRAT1
